Transcription factor: SP4 (Sp4 transcription factor) (part 1 of 4)
Species: Homo sapiens
Database: TFLink, small- and large-scale evidence

Targets (12359):
A1BG, AAAS, AACS, AADAT, AAGAB, AAK1, AAMDC, AAMP, AANAT, AAR2, AARS1, AARS2, AARSD1, AASDH, AASDHPPT, AASS, AATF, ABAT, ABCA1, ABCA2, ABCA3, ABCA5, ABCA7, ABCB10, ABCB6,
ABCB8, ABCB9, ABCC10, ABCC4, ABCC5, ABCC8, ABCD1, ABCD3, ABCD4, ABCF1, ABCF2, ABCF3, ABCG1, ABCG4, ABHD1, ABHD10, ABHD11, ABHD12, ABHD13, ABHD14A, ABHD14A-ACY1, ABHD14B, ABHD15, ABHD16A, ABHD16B,
ABHD17A, ABHD17B, ABHD17C, ABHD18, ABHD2, ABHD3, ABHD4, ABHD5, ABHD8, ABI1, ABI2, ABITRAM, ABL1, ABL2, ABLIM1, ABLIM2, ABLIM3, ABR, ABRACL, ABRAXAS1, ABRAXAS2, ABT1, ABTB1, ABTB2, ABTB3,
ACAA1, ACAA2, ACACA, ACAD8, ACAD9, ACADM, ACADS, ACADSB, ACADVL, ACAN, ACAP1, ACAP2, ACAP3, ACAT1, ACAT2, ACBD3, ACBD4, ACBD5, ACBD6, ACBD7, ACCS, ACD, ACE, ACER2, ACER3,
ACHE, ACIN1, ACKR2, ACLY, ACO1, ACO2, ACOT11, ACOT13, ACOT7, ACOT8, ACOT9, ACOX1, ACOX2, ACOX3, ACOXL, ACP1, ACP2, ACP3, ACP6, ACRBP, ACSBG2, ACSF2, ACSF3, ACSL1, ACSL3,
ACSL4, ACSS1, ACSS2, ACSS3, ACTB, ACTG1, ACTL6A, ACTL6B, ACTMAP, ACTN1, ACTN2, ACTN3, ACTN4, ACTR10, ACTR1A, ACTR1B, ACTR2, ACTR3, ACTR5, ACTR6, ACTR8, ACVR1, ACVR1B, ACVR1C, ACVR2A,
ACVR2B, ACVRL1, ACY1, ACYP1, ACYP2, ADAD2, ADAM10, ADAM11, ADAM15, ADAM17, ADAM19, ADAM22, ADAM23, ADAM29, ADAM9, ADAMTS1, ADAMTS10, ADAMTS12, ADAMTS15, ADAMTS16, ADAMTS17, ADAMTS18, ADAMTS2, ADAMTS20, ADAMTS3,
ADAMTS7, ADAMTS9, ADAMTSL3, ADAMTSL5, ADAP1, ADAP2, ADAR, ADARB2, ADAT1, ADAT2, ADAT3, ADCK1, ADCK2, ADCK5, ADCY2, ADCY3, ADCY6, ADCY7, ADCY9, ADCYAP1, ADCYAP1R1, ADD1, ADD2, ADD3, ADGRA1,
ADGRA2, ADGRB1, ADGRB2, ADGRD2, ADGRE3, ADGRF2P, ADGRF3, ADGRG1, ADGRG6, ADGRL1, ADGRL2, ADGRL3, ADGRV1, ADH5, ADHFE1, ADI1, ADIPOR1, ADIPOR2, ADISSP, ADK, ADM, ADM2, ADM5, ADNP, ADNP2,
ADO, ADORA1, ADORA2A, ADPGK, ADPRHL1, ADPRM, ADPRS, ADRA1A, ADRA1B, ADRA1D, ADRA2A, ADRA2B, ADRB1, ADRM1, ADSL, ADSS1, ADSS2, AEBP2, AEN, AFAP1, AFAP1L2, AFDN, AFF1, AFF4, AFG1L,
AFG2A, AFG2B, AFG3L2, AFMID, AFTPH, AGA, AGAP1, AGAP2, AGAP3, AGFG1, AGFG2, AGGF1, AGK, AGL, AGO1, AGO2, AGO3, AGPAT1, AGPAT2, AGPAT3, AGPAT4, AGPAT5, AGPS, AGRN, AGTPBP1,
AGTR1, AGTRAP, AGXT, AHCTF1, AHCY, AHCYL1, AHCYL2, AHDC1, AHI1, AHNAK, AHNAK2, AHR, AHSA1, AHSA2P, AIDA, AIF1L, AIFM1, AIFM2, AIFM3, AIG1, AIMP1, AIMP2, AIP, AIRIM, AJM1,
AJUBA, AK1, AK2, AK3, AK4, AK5, AK6, AK7, AK8, AK9, AKAP1, AKAP10, AKAP11, AKAP12, AKAP13, AKAP17A, AKAP19, AKAP3, AKAP7, AKAP8, AKAP8L, AKAP9, AKIP1, AKIRIN1, AKIRIN2,
AKNA, AKR1A1, AKR1B1, AKR1B15, AKR1D1, AKR7A2, AKT1, AKT1S1, AKT2, AKT3, AKTIP, ALAD, ALAS1, ALCAM, ALDH16A1, ALDH18A1, ALDH1A2, ALDH1A3, ALDH1B1, ALDH1L1, ALDH1L2, ALDH2, ALDH3A1, ALDH3A2, ALDH3B1,
ALDH4A1, ALDH6A1, ALDH7A1, ALDH9A1, ALDOA, ALDOC, ALG1, ALG10, ALG10B, ALG11, ALG12, ALG13, ALG14, ALG2, ALG3, ALG5, ALG6, ALG8, ALG9, ALK, ALKAL1, ALKAL2, ALKBH2, ALKBH3, ALKBH4,
ALKBH5, ALKBH6, ALKBH7, ALKBH8, ALMS1, ALOX12B, ALOX15, ALOX5, ALOXE3, ALS2, ALS2CL, ALX1, ALYREF, AMACR, AMBRA1, AMD1, AMDHD1, AMDHD2, AMER1, AMFR, AMIGO2, AMIGO3, AMMECR1L, AMN, AMN1,
AMOT, AMOTL1, AMOTL2, AMPD2, AMPD3, AMPH, AMZ2, ANAPC11, ANAPC15, ANAPC16, ANAPC2, ANAPC4, ANAPC5, ANAPC7, ANG, ANGEL1, ANGEL2, ANGPTL2, ANGPTL6, ANK1, ANK2, ANK3, ANKEF1, ANKFY1, ANKH,
ANKHD1, ANKHD1-EIF4EBP3, ANKIB1, ANKK1, ANKLE2, ANKMY1, ANKMY2, ANKRA2, ANKRD10, ANKRD11, ANKRD12, ANKRD13A, ANKRD13B, ANKRD13C, ANKRD13C-DT, ANKRD13D, ANKRD16, ANKRD17, ANKRD18A, ANKRD2, ANKRD20A8P, ANKRD23, ANKRD24, ANKRD26, ANKRD27,
ANKRD28, ANKRD31, ANKRD33, ANKRD33B, ANKRD34A, ANKRD34B, ANKRD35, ANKRD36, ANKRD36B, ANKRD37, ANKRD39, ANKRD40, ANKRD42, ANKRD44, ANKRD46, ANKRD49, ANKRD50, ANKRD52, ANKRD53, ANKRD54, ANKRD6, ANKRD60, ANKRD65, ANKRD9, ANKS1A,
ANKS1B, ANKS3, ANKS6, ANKUB1, ANKZF1, ANLN, ANO10, ANO5, ANO7, ANO8, ANO9, ANOS1, ANP32A, ANP32B, ANP32E, ANPEP, ANTKMT, ANTXR2, ANTXRL, ANXA11, ANXA2, ANXA2R, ANXA4, ANXA5, ANXA6,
ANXA7, ANXA9, AOPEP, AP1AR, AP1B1, AP1G1, AP1G2, AP1M1, AP1M2, AP1S1, AP1S2, AP1S3, AP2A1, AP2A2, AP2B1, AP2M1, AP2S1, AP3B1, AP3B2, AP3D1, AP3M1, AP3M2, AP3S1, AP3S2, AP4B1,
AP4E1, AP4M1, AP4S1, AP5B1, AP5M1, AP5S1, AP5Z1, APAF1, APBA1, APBA3, APBB1, APBB1IP, APBB2, APBB3, APC, APC2, APCDD1, APEH, APEX1, APEX2, APH1A, APH1B, API5, APIP, APLF,
APLP1, APLP2, APMAP, APOBEC3B, APOBEC3C, APOBEC3D, APOBEC3G, APOBEC3H, APOC1, APOE, APOLD1, APOM, APOO, APOOL, APP, APPBP2, APPL1, APPL2, APRT, APTX, AQP1, AQP3, AQP4, AQP6, AQP7,
AQR, AR, ARAF, ARAP1, ARAP2, ARAP3, ARB2A, ARC, AREG, AREL1, ARF1, ARF3, ARF4, ARF5, ARF6, ARFGAP1, ARFGAP2, ARFGAP3, ARFGEF1, ARFGEF2, ARFIP1, ARFIP2, ARFRP1, ARG2, ARGLU1,
ARHGAP1, ARHGAP10, ARHGAP11B, ARHGAP12, ARHGAP17, ARHGAP18, ARHGAP19, ARHGAP21, ARHGAP23, ARHGAP24, ARHGAP26, ARHGAP27, ARHGAP28, ARHGAP29, ARHGAP31, ARHGAP32, ARHGAP33, ARHGAP4, ARHGAP40, ARHGAP42, ARHGAP45, ARHGAP5, ARHGAP8, ARHGDIA, ARHGDIG,
ARHGEF1, ARHGEF10, ARHGEF10L, ARHGEF11, ARHGEF12, ARHGEF16, ARHGEF17, ARHGEF18, ARHGEF19, ARHGEF2, ARHGEF25, ARHGEF26, ARHGEF28, ARHGEF3, ARHGEF37, ARHGEF39, ARHGEF4, ARHGEF40, ARHGEF7, ARID1A, ARID1B, ARID2, ARID3A, ARID3B, ARID4A,
ARID4B, ARID5A, ARIH1, ARIH2, ARIH2OS, ARK2N, ARL1, ARL10, ARL11, ARL13B, ARL14EP, ARL15, ARL16, ARL17A, ARL2, ARL2-SNX15, ARL2BP, ARL3, ARL4A, ARL4C, ARL4D, ARL5A, ARL5B, ARL6, ARL6IP1,
ARL6IP6, ARL8A, ARL8B, ARMC10, ARMC12, ARMC2, ARMC5, ARMC6, ARMC7, ARMC8, ARMCX2, ARMCX4, ARMCX5, ARMH1, ARMH3, ARMH4, ARNT, ARNT2, ARPC1A, ARPC1B, ARPC3, ARPC4, ARPC4-TTLL3, ARPC5, ARPC5L,
ARPIN, ARPIN-AP3S2, ARRB1, ARRB2, ARRDC1, ARRDC2, ARRDC3, ARRDC4, ARSA, ARSD, ARSG, ARSI, ARSK, ART5, ARTN, ARV1, ARVCF, ARX, ASAH1, ASAP1, ASAP2, ASAP3, ASB1, ASB3, ASB6,
ASB7, ASB8, ASCC1, ASCC2, ASCC3, ASCL5, ASDURF, ASF1A, ASF1B, ASGR1, ASH1L, ASH2L, ASIC1, ASIC3, ASL, ASMTL, ASNS, ASNSD1, ASPH, ASPHD1, ASPM, ASPNAT, ASPSCR1, ASS1, ASTN1,
ASTN2, ASXL1, ASXL2, ASXL3, ATAD2, ATAD2B, ATAD3A, ATAD3B, ATAD5, ATAT1, ATCAY, ATF1, ATF2, ATF3, ATF4, ATF5, ATF6, ATF6B, ATF7, ATF7-NPFF, ATF7IP, ATF7IP2, ATG10, ATG12, ATG13,
ATG14, ATG16L1, ATG16L2, ATG2A, ATG2B, ATG3, ATG4A, ATG4C, ATG4D, ATG5, ATG7, ATG9A, ATG9B, ATIC, ATL1, ATL2, ATL3, ATM, ATMIN, ATN1, ATOH8, ATOSA, ATOSB, ATOX1, ATP10D,
ATP11A, ATP11B, ATP11C, ATP12A, ATP13A1, ATP13A2, ATP13A3, ATP13A4, ATP1A1, ATP1A2, ATP1A3, ATP1B1, ATP1B2, ATP1B3, ATP23, ATP2A1, ATP2A2, ATP2A3, ATP2B1, ATP2B2, ATP2B4, ATP2C1, ATP2C2, ATP4A, ATP5F1A,
ATP5F1B, ATP5F1C, ATP5F1D, ATP5F1E, ATP5IF1, ATP5MC1, ATP5MC2, ATP5MC3, ATP5ME, ATP5MF, ATP5MF-PTCD1, ATP5MG, ATP5MJ, ATP5MK, ATP5PD, ATP5PF, ATP5PO, ATP6AP1, ATP6AP1L, ATP6AP2, ATP6V0A1, ATP6V0A2, ATP6V0B, ATP6V0C, ATP6V0D1,
ATP6V0D2, ATP6V0E1, ATP6V0E2, ATP6V1A, ATP6V1B2, ATP6V1C1, ATP6V1C2, ATP6V1D, ATP6V1E1, ATP6V1E2, ATP6V1G1, ATP6V1G2, ATP6V1G2-DDX39B, ATP6V1H, ATP7B, ATP8A1, ATP8A2, ATP8B1, ATP8B2, ATP8B3, ATP9B, ATPAF1, ATPAF2, ATPSCKMT, ATR,
ATRAID, ATRIP, ATRN, ATRNL1, ATXN1, ATXN10, ATXN1L, ATXN2, ATXN2L, ATXN3, ATXN7, ATXN7L1, ATXN7L2, ATXN7L3, ATXN7L3B, AUH, AUNIP, AUP1, AURKA, AURKAIP1, AURKB, AUTS2, AVL9, AVPI1, AVPR2,
AXDND1, AXIN1, AXIN2, AXL, AZI2, AZIN1, AZIN2, B3GALNT2, B3GALT4, B3GALT6, B3GAT1, B3GAT2, B3GAT3, B3GLCT, B3GNT2, B3GNT3, B3GNT4, B3GNT5, B3GNT7, B3GNT8, B4GALNT1, B4GALNT3, B4GALNT4, B4GALT1, B4GALT2,
B4GALT3, B4GALT4, B4GALT5, B4GALT6, B4GALT7, B4GAT1, B9D1, B9D2, BAALC, BABAM1, BABAM2, BACE1, BACE2, BACH1, BACH2, BAD, BAG1, BAG2, BAG3, BAG4, BAG5, BAG6, BAHCC1, BAHD1, BAIAP2,
BAIAP2L1, BAIAP2L2, BAIAP3, BAK1, BAMBI, BANF1, BANP, BAP1, BAP18, BARD1, BARHL1, BARX1, BASP1, BATF2, BAX, BAZ1A, BAZ1B, BAZ2A, BAZ2B, BBC3, BBIP1, BBLN, BBS1, BBS10, BBS12,
BBS4, BBS7, BBS9, BBX, BCAM, BCAN, BCAP29, BCAP31, BCAR1, BCAR3, BCAS2, BCAS3, BCAS4, BCAT2, BCCIP, BCDIN3D, BCKDHA, BCKDHB, BCKDK, BCL10, BCL11A, BCL11B, BCL2, BCL2L1, BCL2L11,
BCL2L12, BCL2L13, BCL2L2, BCL3, BCL6, BCL6B, BCL7B, BCL7C, BCL9, BCL9L, BCLAF1, BCOR, BCORL1, BCR, BDH2, BDKRB2, BDNF, BDP1, BEAN1, BECN1, BEGAIN, BEND3, BEND5, BEND6, BEND7,
BEST1, BEST2, BET1, BET1L, BEX2, BEX4, BFAR, BFSP1, BHLHA15, BHLHE23, BHLHE40, BHLHE41, BICD1, BICD2, BICDL1, BICDL2, BICRA, BICRAL, BID, BIK, BIN1, BIN3, BIRC2, BIRC5, BIRC6,
BIVM, BKGD, BLCAP, BLMH, BLOC1S1, BLOC1S2, BLOC1S3, BLOC1S4, BLOC1S5, BLOC1S5-TXNDC5, BLOC1S6, BLTP1, BLTP2, BLTP3B, BLVRA, BLVRB, BLZF1, BMAL1, BMAL2, BMF, BMI1, BMP1, BMP2K, BMP4, BMP6,
BMP7, BMP8A, BMPER, BMPR1A, BMPR2, BMS1, BNC1, BNIP1, BNIP2, BNIP3, BNIP3L, BNIPL, BOC, BOD1, BOD1L1, BOLA1, BOLA3, BOP1, BORA, BORCS5, BORCS7, BORCS7-ASMT, BORCS8, BPGM, BPHL,
BPNT1, BPNT2, BPTF, BRAF, BRAT1, BRCA1, BRCA2, BRCC3, BRD10, BRD2, BRD3, BRD3OS, BRD7, BRD8, BRD9, BRF1, BRF2, BRI3, BRI3BP, BRINP2, BRIP1, BRIX1, BRK1, BRME1, BRMS1,
BRMS1L, BROX, BRPF1, BRPF3, BRSK1, BRSK2, BRWD1, BRWD3, BSCL2, BSDC1, BSG, BSPRY, BSX, BTAF1, BTBD1, BTBD10, BTBD17, BTBD19, BTBD2, BTBD6, BTBD7, BTBD8, BTBD9, BTD, BTF3,
BTF3L4, BTG1, BTG2, BTG3, BTK, BTNL9, BTRC, BUB1, BUB1B, BUB3, BUD13, BUD23, BUD31, BYSL, BZW1, BZW2, C10orf143, C10orf53, C10orf67, C11orf21, C11orf24, C11orf65, C11orf68, C11orf71, C11orf91,
C11orf97, C11orf98, C12orf43, C12orf57, C12orf60, C12orf76, C14orf119, C14orf132, C14orf39, C14orf93, C15orf40, C15orf61, C15orf62, C16orf46, C16orf86, C16orf89, C16orf95, C17orf100, C17orf113, C17orf67, C17orf75, C18orf21, C18orf32, C18orf54, C19orf12,
C19orf25, C19orf33, C19orf38, C19orf44, C19orf47, C19orf48P, C19orf53, C19orf73, C19orf81, C19orf84, C1D, C1GALT1, C1GALT1C1, C1GALT1C1L, C1orf122, C1orf159, C1orf174, C1orf198, C1orf21, C1orf210, C1orf216, C1orf232, C1orf35, C1orf50, C1orf52,
C1orf54, C1orf74, C1orf94, C1QC, C1QL1, C1QL4, C1QTNF1, C1QTNF12, C1QTNF6, C1QTNF8, C2, C20orf204, C20orf96, C21orf58, C21orf91, C22orf39, C22orf46P, C2CD2, C2CD2L, C2CD3, C2CD4C, C2CD5, C2orf15, C2orf42, C2orf68,
C2orf69, C2orf72, C2orf76, C2orf81, C2orf92, C3, C3orf38, C3orf52, C3orf80, C4orf33, C4orf36, C4orf46, C5AR1, C5orf15, C5orf22, C5orf24, C5orf34, C5orf47, C6orf118, C6orf120, C6orf132, C6orf136, C6orf141, C6orf47, C6orf52,
C6orf58, C6orf62, C6orf89, C7orf25, C8G, C8orf33, C8orf34, C8orf44, C8orf48, C8orf58, C8orf76, C8orf82, C8orf88, C9, C9orf40, C9orf43, C9orf72, C9orf78, C9orf85, CA11, CA12, CA13, CA14, CA2, CA5B,
CA7, CA8, CAAP1, CAB39, CAB39L, CABCOCO1, CABIN1, CABLES1, CABLES2, CABP1, CABYR, CACFD1, CACHD1, CACNA1C, CACNA1F, CACNA1G, CACNA1H, CACNA2D1, CACNA2D3, CACNA2D4, CACNB1, CACNB2, CACNB3, CACNB4, CACNG2,
CACNG4, CACNG5, CACNG6, CACNG7, CACNG8, CACTIN, CACUL1, CACYBP, CAD, CADM1, CADM2, CADM4, CADPS2, CAGE1, CALB1, CALB2, CALCB, CALCOCO1, CALCOCO2, CALCR, CALD1, CALHM1, CALHM3, CALM1, CALM2,
CALM3, CALML4, CALR, CALR3, CALU, CALY, CAMK1, CAMK1D, CAMK2B, CAMK2D, CAMK2G, CAMK2N1, CAMK2N2, CAMK4, CAMKK1, CAMKK2, CAMKMT, CAMKV, CAMLG, CAMSAP1, CAMSAP2, CAMSAP3, CAMTA1, CAMTA2, CAND1,
CAND2, CANT1, CANX, CAP1, CAP2, CAPG, CAPN1, CAPN10, CAPN11, CAPN12, CAPN14, CAPN15, CAPN5, CAPN7, CAPNS1, CAPRIN1, CAPRIN2, CAPS2, CAPZB, CARD10, CARD19, CARD8, CARD9, CARF, CARHSP1,
CARINH, CARM1, CARMIL1, CARMIL2, CARMIL3, CARNMT1, CARNS1, CARS1, CARS2, CASC3, CASK, CASKIN2, CASP2, CASP3, CASP6, CASP7, CASP8, CASP9, CAST, CASTOR1, CASTOR3P, CASZ1, CAT, CATSPER4, CATSPERD,
CATSPERE, CATSPERG, CATSPERQ, CAV1, CAV2, CBARP, CBFA2T2, CBFA2T3, CBFB, CBL, CBLB, CBLC, CBLL1, CBLN1, CBLN3, CBR1, CBR3, CBR4, CBX1, CBX2, CBX3, CBX4, CBX5, CBX6, CBX7,
CBX8, CBY1, CC2D1A, CC2D1B, CCAR1, CCAR2, CCBE1, CCDC102A, CCDC102B, CCDC106, CCDC107, CCDC110, CCDC112, CCDC116, CCDC12, CCDC120, CCDC121, CCDC122, CCDC124, CCDC125, CCDC126, CCDC127, CCDC13, CCDC134, CCDC136,
CCDC137, CCDC138, CCDC14, CCDC142, CCDC146, CCDC148, CCDC15, CCDC150, CCDC157, CCDC159, CCDC163, CCDC167, CCDC169, CCDC171, CCDC174, CCDC175, CCDC177, CCDC178, CCDC18, CCDC180, CCDC183, CCDC184, CCDC186, CCDC188, CCDC191,
CCDC192, CCDC194, CCDC22, CCDC24, CCDC25, CCDC28A, CCDC28A-AS1, CCDC28B, CCDC3, CCDC30, CCDC32, CCDC33, CCDC38, CCDC40, CCDC42, CCDC43, CCDC47, CCDC50, CCDC51, CCDC57, CCDC59, CCDC6, CCDC60, CCDC61, CCDC66,
CCDC68, CCDC69, CCDC7, CCDC71, CCDC71L, CCDC77, CCDC78, CCDC8, CCDC82, CCDC85A, CCDC85B, CCDC85C, CCDC86, CCDC88A, CCDC88B, CCDC88C, CCDC9, CCDC90B, CCDC92, CCDC93, CCDC97, CCDC9B, CCHCR1, CCK, CCKBR,
CCL2, CCL25, CCL27, CCM2, CCM2L, CCN1, CCN2, CCN5, CCNA1, CCNA2, CCNB1, CCNB2, CCNC, CCND1, CCND2, CCND3, CCNDBP1, CCNE1, CCNE2, CCNF, CCNG1, CCNG2, CCNH, CCNI, CCNI2,
CCNJL, CCNK, CCNL1, CCNL2, CCNO, CCNQ, CCNT1, CCNT2, CCNY, CCNYL1, CCP110, CCS, CCSAP, CCSER1, CCSER2, CCT2, CCT3, CCT4, CCT5, CCT6A, CCT6B, CCT7, CCT8, CCZ1B, CD151,
CD164, CD164L2, CD19, CD209, CD247, CD274, CD276, CD2AP, CD2BP2, CD300LG, CD320, CD37, CD40, CD44, CD46, CD52, CD55, CD58, CD59, CD6, CD63, CD68, CD70, CD72, CD81,
CD82, CD8A, CD9, CD99, CD99L2, CDA, CDADC1, CDAN1, CDC123, CDC14A, CDC14B, CDC16, CDC20, CDC20B, CDC23, CDC25A, CDC25B, CDC25C, CDC26, CDC27, CDC34, CDC37, CDC37L1, CDC40, CDC42,
CDC42BPA, CDC42BPB, CDC42BPG, CDC42EP1, CDC42EP2, CDC42EP3, CDC42EP4, CDC42EP5, CDC42SE1, CDC42SE2, CDC45, CDC50A, CDC5L, CDC6, CDC7, CDC73, CDCA2, CDCA3, CDCA4, CDCA5, CDCA7, CDCA7L, CDCA8, CDCP1, CDH1,
CDH10, CDH15, CDH2, CDH22, CDH23, CDH24, CDH3, CDH4, CDH7, CDHR1, CDHR2, CDHR3, CDIN1, CDIP1, CDIPT, CDK1, CDK11A, CDK11B, CDK12, CDK13, CDK14, CDK16, CDK17, CDK18, CDK19,
CDK2, CDK20, CDK2AP2, CDK4, CDK5, CDK5R1, CDK5R2, CDK5RAP1, CDK5RAP2, CDK5RAP3, CDK6, CDK7, CDK8, CDK9, CDKAL1, CDKL1, CDKL2, CDKL3, CDKL5, CDKN1A, CDKN1B, CDKN1C, CDKN2A, CDKN2AIP, CDKN2B,
CDKN2C, CDKN2D, CDKN3, CDNF, CDO1, CDON, CDPF1, CDR2, CDR2L, CDS1, CDS2, CDT1, CDV3, CDYL, CDYL2, CEACAM21, CEACAM7, CEBPA, CEBPB, CEBPD, CEBPE, CEBPG, CEBPZ, CECR2, CELF1,
CELF2, CELF3, CELF4, CELF5, CELF6, CELSR1, CELSR3, CEMIP, CEMIP2, CEMP1, CENATAC, CEND1, CENPA, CENPB, CENPBD1P, CENPC, CENPE, CENPF, CENPH, CENPI, CENPK, CENPL, CENPM, CENPN, CENPO,
CENPP, CENPQ, CENPS, CENPS-CORT, CENPT, CENPU, CENPW, CENPX, CEP104, CEP112, CEP120, CEP126, CEP131, CEP135, CEP15, CEP152, CEP162, CEP164, CEP170, CEP170B, CEP19, CEP192, CEP20, CEP250, CEP290,
CEP295, CEP350, CEP41, CEP43, CEP44, CEP55, CEP57, CEP57L1, CEP68, CEP70, CEP72, CEP76, CEP78, CEP83, CEP85, CEP85L, CEP89, CEP95, CEPT1, CER1, CERCAM, CERK, CERKL, CERS1, CERS2,
CERS4, CERS5, CERS6, CERT1, CES2, CES4A, CETN2, CETN3, CFAP119, CFAP144, CFAP161, CFAP184, CFAP20, CFAP206, CFAP210, CFAP221, CFAP263, CFAP276, CFAP298, CFAP298-TCP10L, CFAP299, CFAP300, CFAP410, CFAP418, CFAP43,
CFAP44, CFAP52, CFAP53, CFAP57, CFAP58, CFAP65, CFAP68, CFAP69, CFAP70, CFAP73, CFAP74, CFAP90, CFAP91, CFAP96, CFAP97, CFAP97D1, CFAP99, CFB, CFD, CFDP1, CFL1, CFL2, CGAS, CGB2, CGB7,
CGGBP1, CGN, CGNL1, CGRRF1, CHAC1, CHAC2, CHAF1A, CHAF1B, CHAMP1, CHAT, CHCHD1, CHCHD10, CHCHD2, CHCHD3, CHCHD4, CHCHD7, CHCT1, CHD1, CHD1L, CHD2, CHD3, CHD4, CHD5, CHD6, CHD7,
CHD8, CHD9, CHDH, CHEK1, CHEK2, CHERP, CHFR, CHGA, CHGB, CHID1, CHKA, CHKB, CHKB-CPT1B, CHL1, CHLSN, CHM, CHML, CHMP1B, CHMP2A, CHMP2B, CHMP3, CHMP4A, CHMP4B, CHMP4C, CHMP5,
CHMP7, CHN1, CHN2, CHORDC1, CHP1, CHP2, CHPF, CHPT1, CHRAC1, CHRD, CHRDL1, CHRM1, CHRM3, CHRNA3, CHRNA4, CHRNA5, CHRNA7, CHRNB1, CHRNB2, CHRNB4, CHRNE, CHST1, CHST11, CHST12, CHST13,
CHST14, CHST15, CHST3, CHST6, CHST7, CHST8, CHSY1, CHSY3, CHTF18, CHTF8, CHTOP, CHUK, CIAO2A, CIAO2B, CIAO3, CIAPIN1, CIART, CIB1, CIB2, CIC, CILK1, CILP2, CIMAP1C, CIMAP3, CIMIP5,
CIMIP6, CIP2A, CIPC, CIRBP, CIROZ, CIRSR, CISD1, CISD2, CISD3, CISH, CIT, CITED1, CITED2, CITED4, CIZ1, CKAP2, CKAP2L, CKAP4, CKAP5, CKB, CKLF, CKLF-CMTM1, CKMT2, CKS1B, CKS2,
CLASP1, CLASP2, CLASRP, CLBA1, CLCC1, CLCF1, CLCN2, CLCN3, CLCN6, CLCN7, CLCNKA, CLCNKB, CLDN1, CLDN16, CLDN19, CLDN23, CLDN3, CLDN6, CLDN7, CLDND1, CLEC16A, CLHC1, CLIC1, CLIC3, CLIC4,
CLIC5, CLINT1, CLIP1, CLIP2, CLK1, CLK2, CLK3, CLK4, CLMB, CLN3, CLN6, CLN8, CLNS1A, CLOCK, CLP1, CLPB, CLPP, CLPSL2, CLPTM1, CLPTM1L, CLPX, CLSPN, CLSTN1, CLSTN3, CLTA,
CLTB, CLTC, CLTCL1, CLU, CLUH, CLUL1, CLVS2, CLYBL, CMAS, CMBL, CMC1, CMC2, CMC4, CMIP, CMPK1, CMSS1, CMTM3, CMTM4, CMTM5, CMTM7, CMTM8, CMTR1, CMTR2, CMYA5, CNBD2,
CNBP, CNDP2, CNEP1R1, CNGA1, CNGA4, CNIH1, CNIH2, CNIH3, CNIH4, CNKSR1, CNKSR3, CNN1, CNN2, CNN3, CNNM2, CNNM3, CNNM4, CNOT1, CNOT10, CNOT11, CNOT12, CNOT2, CNOT3, CNOT4, CNOT6,
CNOT6L, CNOT7, CNOT8, CNOT9, CNP, CNPPD1, CNPY1, CNPY2, CNPY3, CNPY4, CNR1, CNST, CNTD1, CNTFR, CNTLN, CNTN1, CNTN2, CNTN4, CNTNAP2, CNTNAP5, CNTRL, CNTROB, COA1, COA3, COA4,
COA5, COA6, COA7, COA8, COASY, COBL, COBLL1, COCH, COG1, COG2, COG3, COG4, COG7, COG8, COIL, COL11A1, COL11A2, COL12A1, COL13A1, COL14A1, COL18A1, COL1A1, COL20A1, COL21A1, COL22A1,
COL23A1, COL25A1, COL27A1, COL2A1, COL4A1, COL4A2, COL4A3, COL4A4, COL4A5, COL4A6, COL5A1, COL5A3, COL6A1, COL6A2, COL8A1, COL9A2, COL9A3, COLGALT1, COMMD1, COMMD10, COMMD2, COMMD4, COMMD6, COMMD8, COMMD9,
COMT, COMTD1, COP1, COPA, COPB2, COPE, COPG2, COPRS, COPS2, COPS3, COPS4, COPS5, COPS6, COPS7A, COPS7B, COPS9, COPZ1, COQ10A, COQ10B, COQ3, COQ4, COQ5, COQ6, COQ7, COQ8A,
COQ8B, COQ9, CORIN, CORO1A, CORO1B, CORO1C, CORO2A, CORO2B, CORO6, CORO7, CORO7-PAM16, COTL1, COX10, COX11, COX14, COX15, COX16, COX18, COX19, COX20, COX4I1, COX5A, COX5B, COX6A1, COX6B1,
COX6B2, COX6C, COX7A2, COX7A2L, COX7C, COX8A, COXFA4, COXFA4L2, COXFA4L3, CPAMD8, CPAP, CPD, CPEB1, CPEB2, CPEB3, CPEB4, CPLANE1, CPLANE2, CPLX1, CPLX2, CPLX3, CPM, CPNE1, CPNE2, CPNE3,
CPNE5, CPNE7, CPNE8, CPOX, CPPED1, CPQ, CPS1, CPSF1, CPSF2, CPSF3, CPSF4, CPSF6, CPSF7, CPT1C, CPT2, CPTP, CPZ, CR1L, CR2, CRABP2, CRACDL, CRACR2A, CRACR2B, CRADD, CRAMP1,
CRAT, CRB3, CRBN, CRCP, CREB1, CREB3, CREB3L2, CREB3L3, CREB3L4, CREB5, CREBBP, CREBL2, CREBRF, CREBZF, CREG1, CRELD1, CRELD2, CREM, CRHR1, CRHR2, CRIM1, CRIP1, CRIP2, CRIP3, CRIPAK,
CRIPT, CRISPLD2, CRK, CRKL, CRLF1, CRLF3, CRLS1, CRMP1, CROCC, CROCC2, CROT, CRTAP, CRTC1, CRTC2, CRTC3, CRY1, CRY2, CRYBG1, CRYBG2, CRYBG3, CRYM, CRYZ, CRYZL1, CS, CSAD,
CSE1L, CSF3, CSK, CSKMT, CSMD1, CSNK1A1, CSNK1D, CSNK1E, CSNK1G1, CSNK1G2, CSNK2A1, CSNK2A2, CSNK2B, CSPG4, CSPG5, CSPP1, CSRNP1, CSRNP2, CSRP2, CST2, CST3, CST4, CST5, CSTB, CSTF2,
CSTF2T, CSTF3, CSTPP1, CT62, CTBP2, CTBS, CTC1, CTCF, CTCFL, CTDNEP1, CTDP1, CTDSP1, CTDSP2, CTDSPL, CTDSPL2, CTF1, CTH, CTHRC1, CTIF, CTNNA1, CTNNA2, CTNNAL1, CTNNB1, CTNNBIP1, CTNNBL1,
CTNND2, CTNS, CTPS1, CTPS2, CTR9, CTSA, CTSB, CTSC, CTSD, CTSH, CTSV, CTSZ, CTTN, CTTNBP2, CTTNBP2NL, CTU1, CTU2, CTXN1, CUEDC1, CUEDC2, CUL1, CUL3, CUL4A, CUL4B, CUL7,
CUL9, CUTA, CUTC, CUX1, CWC15, CWC25, CWF19L1, CWF19L2, CXADR, CXCL16, CXCL2, CXCL3, CXCL6, CXCR1, CXCR4, CXorf38, CXorf58, CXXC1, CXXC4, CXXC5, CYB561A3, CYB561D1, CYB561D2, CYB5A, CYB5B,
CYB5D1, CYB5D2, CYB5R1, CYB5R3, CYB5R4, CYB5R5, CYBA, CYBC1, CYBRD1, CYC1, CYFIP1, CYFIP2, CYLD, CYP17A1, CYP1A1, CYP1B1, CYP20A1, CYP21A2, CYP24A1, CYP26A1, CYP26B1, CYP27A1, CYP27B1, CYP2D7, CYP2J2,
CYP2R1, CYP2S1, CYP2U1, CYP39A1, CYP46A1, CYP4F12, CYP4F22, CYP4V2, CYP4X1, CYP51A1, CYREN, CYRIB, CYSRT1, CYTH1, CYTH2, CYTH3, D2HGDH, DAAM1, DAB1, DAB2, DAB2IP, DACH1, DACH2, DACT1, DACT3,
DAD1, DAG1, DAGLA, DAGLB, DALRD3, DAND5, DAP, DAP3, DAPK1, DAPK2, DAPK3, DARS1, DARS2, DAXX, DAZAP1, DAZAP2, DBF4, DBF4B, DBI, DBN1, DBNDD1, DBNDD2, DBNL, DBP, DBR1,
DBT, DBX2, DCAF1, DCAF11, DCAF13, DCAF15, DCAF16, DCAF17, DCAF4, DCAF5, DCAF6, DCAF7, DCAF8, DCAKD, DCBLD1, DCBLD2, DCDC2, DCHS1, DCHS2, DCK, DCLK1, DCLK2, DCLK3, DCLRE1A, DCLRE1B,
DCLRE1C, DCP1A, DCP1B, DCP2, DCPH1, DCTN1, DCTN2, DCTN3, DCTN4, DCTN5, DCTN6, DCTPP1, DCUN1D1, DCUN1D2, DCUN1D3, DCUN1D4, DCUN1D5, DCXR, DDA1, DDAH2, DDB2, DDHD2, DDI2, DDIAS, DDIT3,
DDIT4, DDN, DDOST, DDR1, DDRGK1, DDX1, DDX10, DDX11, DDX17, DDX18, DDX19A, DDX19B, DDX20, DDX21, DDX23, DDX24, DDX25, DDX27, DDX31, DDX39A, DDX39B, DDX3X, DDX41, DDX42, DDX46,
DDX47, DDX49, DDX5, DDX50, DDX51, DDX52, DDX54, DDX55, DDX56, DDX59, DDX6, DEAF1, DECR1, DECR2, DEDD, DEDD2, DEF6, DEF8, DEGS1, DEK, DELE1, DEMA1, DENND10, DENND11, DENND1A,
DENND1B, DENND1C, DENND2A, DENND2B, DENND2C, DENND3, DENND4A, DENND4B, DENND4C, DENND5A, DENND5B, DENND6A, DENR, DEPDC1, DEPDC1B, DEPDC4, DEPDC5, DEPDC7, DEPP1, DEPTOR, DERA, DERL1, DERL2, DERL3, DERPC,
DES, DESI1, DESI2, DET1, DEXI, DFFA, DFFB, DGAT1, DGAT2, DGCR2, DGCR6L, DGCR8, DGKA, DGKD, DGKE, DGKG, DGKH, DGKK, DGKQ, DGKZ, DGLUCY, DGUOK, DHCR24, DHCR7, DHDDS,
DHDH, DHFR, DHH, DHODH, DHPS, DHRS1, DHRS11, DHRS12, DHRS13, DHRS3, DHRS4, DHRS4L2, DHRS7, DHRS7B, DHTKD1, DHX15, DHX16, DHX29, DHX30, DHX32, DHX33, DHX34, DHX35, DHX36, DHX37,
DHX38, DHX40, DHX57, DHX58, DHX8, DHX9, DIABLO, DIAPH1, DIAPH3, DICER1, DIDO1, DIMT1, DIO1, DIO3, DIP2A, DIP2B, DIP2C, DIPK1A, DIPK1B, DIPK2A, DIRAS1, DIRAS2, DIS3, DIS3L, DIS3L2,
DISC1, DISP2, DISP3, DIXDC1, DKC1, DKK1, DKK3, DKKL1, DLC1, DLD, DLG1, DLG2, DLG3, DLG4, DLG5, DLGAP1, DLGAP3, DLGAP4, DLGAP5, DLK2, DLL1, DLL3, DLL4, DLST, DLX1,
DLX2, DLX3, DLX4, DLX5, DLX6, DMAC2, DMAC2L, DMAP1, DMC1, DMGDH, DMKN, DMPK, DMRT1, DMRT3, DMRTA1, DMRTC2, DMTF1, DMTN, DMWD, DMXL1, DNA2, DNAAF1, DNAAF10, DNAAF11, DNAAF19,
DNAAF3, DNAAF6, DNAAF8, DNAAF9, DNAH10, DNAH11, DNAH12, DNAH14, DNAH2, DNAH3, DNAI1, DNAI3, DNAI4, DNAI7, DNAJA1, DNAJA2, DNAJA3, DNAJB1, DNAJB11, DNAJB12, DNAJB14, DNAJB2, DNAJB4, DNAJB5, DNAJB6,
DNAJB9, DNAJC1, DNAJC10, DNAJC11, DNAJC13, DNAJC14, DNAJC16, DNAJC17, DNAJC18, DNAJC19, DNAJC2, DNAJC21, DNAJC22, DNAJC24, DNAJC25, DNAJC25-GNG10, DNAJC27, DNAJC28, DNAJC3, DNAJC30, DNAJC4, DNAJC5, DNAJC6, DNAJC7, DNAJC8,
DNAJC9, DNAL1, DNAL4, DNALI1, DNASE1, DNASE1L1, DNASE1L2, DNASE2, DNLZ, DNM1, DNM1L, DNM2, DNM3, DNMBP, DNMT1, DNMT3A, DNMT3B, DNMT3L, DNPEP, DNPH1, DNTTIP1, DNTTIP2, DOC2A, DOCK1, DOCK11,
DOCK4, DOCK5, DOCK6, DOCK7, DOCK9, DOHH, DOK1, DOK4, DOK5, DOK6, DOK7, DOLK, DOLPP1, DONSON, DOP1A, DOP1B, DORIP1, DOT1L, DPAGT1, DPCD, DPEP1, DPF1, DPF2, DPF3, DPH1,
DPH2, DPH3, DPH6, DPH7, DPM1, DPM2, DPM3, DPP3, DPP8, DPP9, DPPA2, DPPA4, DPY19L1, DPY19L2, DPY19L3, DPY19L4, DPY30, DPYSL2, DPYSL3, DPYSL4, DPYSL5, DR1, DRAM1, DRAM2, DRAP1,
DRAXIN, DRC10, DRC12, DRC3, DRC4, DRC7, DRC9, DRD2, DRD4, DRG1, DRG2, DROSHA, DSCAML1, DSCC1, DSE, DSEL, DSG2, DSN1, DSP, DST, DSTN, DSTYK, DTD1, DTD2, DTL,
DTNB, DTNBP1, DTWD1, DTWD2, DTX1, DTX3, DTX3L, DUS1L, DUS2, DUS3L, DUSP1, DUSP10, DUSP11, DUSP13B, DUSP14, DUSP15, DUSP16, DUSP18, DUSP22, DUSP23, DUSP28, DUSP3, DUSP4, DUSP5, DUSP6,
DUSP7, DUSP8, DUSP9, DUT, DVL1, DVL2, DXO, DYNC1H1, DYNC1I1, DYNC1I2, DYNC1LI1, DYNC1LI2, DYNC2H1, DYNC2I1, DYNC2I2, DYNC2LI1, DYNLL1, DYNLL2, DYNLRB1, DYNLT1, DYNLT2, DYNLT2B, DYNLT3, DYNLT4, DYRK1A,
DYRK1B, DYRK2, DYRK3, DYRK4, DYSF, DZANK1, DZIP1, DZIP1L, DZIP3, E2F1, E2F2, E2F3, E2F4, E2F5, E2F6, E2F7, E2F8, E4F1, EAF1, EAF2, EAPP, EARS2, EBAG9, EBF1, EBF2,
EBF3, EBF4, EBI3, EBNA1BP2, EBP, EBPL, ECD, ECE1, ECE2, ECEL1, ECH1, ECHDC1, ECHDC2, ECHDC3, ECI1, ECI2, ECSIT, ECT2, EDA, EDA2R, EDARADD, EDC3, EDC4, EDEM1, EDEM2,
EDEM3, EDF1, EDIL3, EDN1, EDNRB, EDRF1, EEA1, EED, EEF1A1, EEF1AKMT1, EEF1AKMT2, EEF1AKMT3, EEF1AKMT4, EEF1AKMT4-ECE2, EEF1B2, EEF1D, EEF1E1, EEF1E1-BLOC1S5, EEF1G, EEF2, EEF2K, EEF2KMT, EEFSEC, EEIG1, EEIG2,
EEPD1, EFCAB10, EFCAB11, EFCAB12, EFCAB13, EFCAB14, EFCAB6, EFCAB7, EFCC1, EFEMP1, EFEMP2, EFHB, EFHC1, EFHD1, EFHD2, EFL1, EFNA1, EFNA3, EFNA4, EFNA5, EFNB1, EFNB2, EFNB3, EFR3B, EFTUD2,
EGFL7, EGFL8, EGFLAM, EGFR, EGLN2, EGLN3, EGR1, EGR2, EGR3, EHBP1, EHBP1L1, EHD1, EHD2, EHD3, EHD4, EHHADH, EHMT1, EHMT2, EI24, EID1, EID2, EID2B, EID3, EIF1, EIF1AD
